Transcription factor: cbp-1 (Protein cbp-1)
Species: Caenorhabditis elegans
Database: TFLink, small- and large-scale evidence

Targets (1066):
npp-7, chd-7, smg-8, szy-20, trap-1, idha-1, mcm-2, vha-8, chaf-2, pdhk-2, txdc-9, tre-1, patr-1, sas-6, flcn-1, ceclc-5, rpb-7, sec-16A.2, zfp-1, sym-4, dnj-13, atg-9, hsr-9, sti-1, spas-1,
fce-2, col-72, polk-1, mrps-7, bmy-1, lit-1, cyk-4, rab-11.1, trm-2A, lec-1, rpl-12, lin-46, exos-9, ndx-6, pig-1, gcy-35, adm-2, rsp-3, agl-1, atg-18, dhhc-7, rpl-14, bath-42, ekl-4, kup-1,
uggt-1, swsn-1, eea-1, dnc-3, smc-4, cyn-3, dcn-1, dnsn-1, ruvb-2, tba-2, fic-1, srh-2, slc-25A42, pptr-2, ddb-1, atg9, alh-9, spk-1, rcor-1, aip-1, mboa-7, mrpl-37, ttx-1, rde-4, rps-6,
prp-8, micu-1, rbg-1, rfp-1, exos-8, madf-2, Y74C10AM.1, knl-3, rpl-23, rpa-2, egl-4, let-607, cyk-3, cebp-2, git-1, bag-1, jun-1, vps-32.1, vha-13, rnh-2, rbm-12, thoc-7, hmgs-1, sdhd-1, dpy-14,
cyn-10, bre-4, npp-10, dnj-29, ssb-1, ufd-2, pat-10, perm-3, elks-1, chk-1, gad-1, ccdc-47, snr-6, algn-5, tatn-1, pbs-2, ubc-3, lem-3, simr-1, rbg-2, wdr-23, try-5, atp-1, gcn-2, pcf-11,
sir-2.2, dsh-2, sax-1, maea-1, his-39, daf-31, mog-3, crt-1, acy-3, ubxn-3, acs-19, mif-3, sas-5, pqn-21, eef-2, reps-1, htz-1, spd-1, nst-1, ran-4, rpl-5, par-2, bcl-7, nhr-32, timm-23,
pus-1, rhy-1, sup-17, cox-5A, ckb-4, klp-11, srh-89, dpy-23, cdc-14, clpp-1, ubxn-1, myrf-1, pabp-2, vig-1, mrps-24, bath-36, pfs-2, nhr-58, tufm-1, bra-1, dli-1, uri-1, swsn-6, smgl-2, lrk-1,
rpn-3, rps-28, pab-2, unc-40, ost-1, lin-13, mrpl-12, cap-1, pdp-1, rps-8, apa-2, drr-2, rps-29, nhr-255, dnj-9, cfim-1, ife-4, rps-10, hsp-110, sec-61.A, sec-61.B, mask-1, ran-1, fahd-1, tent-5,
eri-12, npp-3, unc-16, ppm-1.G, klc-1, pole-4, pqn-59, clec-53, rps-27A, egl-30, nsf-1, rab-39, dna-2, SRP54, glo-4, jtr-1, mxl-2, rpl-38, dpy-22, pld-1, cup-2, zyg-1, icd-2, mdt-22, mrpl-1,
sec-3, srr-10, suco-1, ttc-7, bub-1, npp-12, rps-4, rpl-7, smo-1, sin-3, rbd-1, dnj-12, knl-1, adr-1, mdh-2, twk-5, eas-1, selt-1.1, metl-1, unc-73, eif-3.I, iff-2, vps-51, ucr-2.1, cku-80,
nuaf-1, ubc-6, taf-6.2, unc-108, cpf-2, plp-2, timm-17B.1, rsp-7, affl-2, ubxn-6, fipr-17, immt-1, sqv-3, dlc-1, ucr-1, npp-6, gpap-1, rheb-1, fzy-1, gtsf-1, aha-1, lgl-1, ndc-80, taf-12, oga-1,
sop-3, supr-1, atgp-1, ran-5, ints-5, ostf-4, epn-1, mdf-1, rps-11, romo-1, rbm-39, eif-2gamma, sar-1, smu-2, aka-1, rpn-5, mrps-28, mrpl-55, pck-2, rpl-18, misc-1, akap-17A, prp-19, urm-1, rsl-24D1,
rpl-29, ubr-4, nrde-2, cyn-7, lin-35, hsp-4, cdc-6, nfyc-1, mai-2, npp-8, npp-18, cest-5.1, dhhc-9, wapl-1, tag-353, eef-1B.2, mrps-21, pcmd-1, tcer-1, ints-11, dad-1, rsd-3, sod-2, hmg-4, rpl-35A,
hpo-29, snr-3, abcf-2, cox-14, plrg-1, rpl-19, pola-1, cox-6C, rnf-1, mek-5, gsa-1, cpsf-1, tag-131, ztf-7, rps-14, lgg-2, rps-13, tag-342, unc-119, cye-1, rpl-31, his-2, col-38, gfi-3, pak-2,
ppk-3, rbr-2, cls-2, cdt-1, mrpl-47, atfs-1, top-2, rpb-12, dld-1, rpsa-1, cup-14, nhr-142, edc-4, daf-41, hel-1, ints-9, eef-1B.1, imb-2, spe-48, chch-3, hsp-3, wee-1.3, rpl-34, nol-10, vpr-1,
drap-1, cyc-2.1, jmjd-4, rpb-10, icd-1, lact-4, pde-12, rbm-25, mog-4, enri-1, snx-13, unc-26, kbp-3, isw-1, ubc-20, vha-12, his-4, spg-7, vps-25, pri-2, ears-2, sucl-1, ubr-5, nuo-2, rps-27,
cnnm-2, cct-3, rpn-7, dbt-1, bir-2, xpo-3, ssl-1, rbg-3, vamp-8, rsr-1, pas-4, rpl-22, maa-1, hsp-1, attf-2, uev-1, arp-11, hyls-1, atg-3, thoc-5, mcrs-1, grld-1, tost-1, set-1, klp-20,
mab-20, hda-6, dao-5, zipt-9, sqd-1, set-26, pash-1, col-2, agt-2, abcf-3, eif-3.H, hil-2, nog-1, tag-281, kin-29, gex-3, nhr-47, hinf-1, ifet-1, ani-1, nsun-5, ztf-3, cnb-1, let-630, cyn-1,
mrpl-45, pdi-6, set-2, haf-3, gob-1, mdt-26, moag-4, rsa-2, mau-2, mlcd-1, ntl-2.1, cct-6, rpn-11, athp-1, apg-1, imb-1, ccf-1, mans-3, mdt-6, fipp-1, pph-4.1, spn-4, lin-5, ubc-7, dpy-30,
rps-18, har-1, cav-1, efhd-1, nap-1, alg-5, ins-39, chmp-7, cyn-4, hsp-16.41, gcn-1, eef-1A.1, cogc-2, mrpl-40, unc-76, serp-1.1, madf-11, prcc-1, duxl-1, col-52, rps-7, jmjd-1.2, atp-2, snr-2, polh-1,
scc-2, emc-6, seip-1, rpl-28, unc-14, skr-19, prmt-1, pals-22, rpt-2, rpl-4, nurf-1, zwl-1, dnj-19, rpl-3, dhs-25, copz-1, dagl-2, did-2, mrpl-28, tub-2, eat-16, gap-3, emb-5, unc-23, ufd-3,
lin-40, erfa-1, rpl-15, phip-1, nhr-49, rsp-6, cebp-1, fubl-1, metl-2, unc-50, unc-112, pab-1, cyc-1, unc-69, scyl-1, coh-1, vps-37, nasp-2, mccc-1, akt-2, lmd-1, srh-16, epc-1, dyci-1, mev-1,
asg-2, ceh-39, rsp-5, mrck-1, mpz-5, his-3, rps-17, exos-2, sep-1, hsp-90, rpl-36A, sop-2, rsu-1, trap-2, ima-3, rae-1, snr-1, snu-66, ile-2, rpl-9, act-2, lem-4, mrpl-23, rpl-18A, disl-2,
mig-5, nep-26, puf-12, nola-3, pcn-1, rps-26, mrpl-35, hrpu-1, gsp-2, fkb-6, rbm-7, natc-1, imp-2, sms-2, pph-5, lst-6, set-18, glr-6, bli-6, xnd-1, xbp-1, knl-2, mrps-17, smr-1, wip-1,
sec-15, lin-38, agef-1, gly-12, rps-21, dnj-28, egli-1, fau-1, rib-2, scc-1, rpl-21, spat-2, hxk-3, phb-1, snt-2, unc-85, ifg-1, rsp-1, hrpu-2, hpr-17, set-21, cox-5B, atm-1, mes-2, rack-1,
rps-3A, eif-3.E, acl-1, vha-15, ain-1, cct-8, piit-1, pqn-87, ile-1, glit-1, pafo-1, enpl-1, ify-1, tipn-1, pdi-2, tbb-1, acin-1, hrpk-1, hrpf-1, rpl-24, wts-1, taf-11.3, lpr-4, hcp-6, ctf-4,
tres-1, snrp-40.1, rpl-37A, spat-1, aps-3, dot-1.1, hmg-1.2, nra-2, ppm-2, mbf-1, ftt-2, rfc-4, tcab-1, lin-9, ints-2, his-48, tomm-20, mdf-2, npp-14, clh-5, sgt-1, ncbp-1, nol-56, dnj-22, rpb-11,
slc-30A9, hex-3, sws-1, col-71, pix-1, rps-25, ife-3, rpl-41.2, dpm-3, immp-1, lin-61, nbet-1, pat-6, lin-23, pqn-41, mars-1, epg-6, evl-14, clec-266, zip-2, taf-4, act-3, rpl-36, rfl-1, wdr-46,
ubxn-2, ceh-20, grp-1, cec-5, islo-1, isp-1, tag-266, hat-1, rpl-17, ubq-2, pfd-3, nmt-1, srpa-68, apb-1, ttll-4, sdc-1, btbd-10, fars-1, tag-273, tmed-10, ppm-1.A, zoo-1, ints-1, vps-39, pdi-3,
dpy-27, cash-1, set-16, swsn-3, phm-2, mdt-19, snpc-3.4, nos-3, pqn-51, dcp-66, hmp-1, spr-2, nhr-57, ash-2, asb-2, praf-3, frg-1, hsp-16.2, dnj-10, sdha-1, kle-2, crh-1, lin-66, kel-3, mtx-1,
rps-5, ogt-1, lin-54, rpl-13, rpl-6, tos-1, rsp-2, tbc-14, hrpa-1, eif-2Bepsilon, zfp-3, ztf-9, daf-10, ptrn-1, gmn-1, hsp-70, let-858, zip-4, kars-1, ubc-9, elb-1, nrde-4, sam-4, rpl-32, erh-1,
rps-3, sor-3, nlp-34, slrp-1, act-1, cept-2, vbh-1, spd-5, pfd-1, clec-104, din-1, FKBP-2, ahsa-1, eif-2Bgamma, rom-4, mics-1, nucb-1, pen-2, cox-6B, eif-3.J, set-4, efl-1, tag-30, pinn-1, lsm-1,
mrpl-15, rad-23, atf-6, klp-18, ska-3, sec-24.1, cap-2, ndk-1, syd-2, rps-15A, rps-23, jhdm-1, mrpl-17, atx-2, ska-1, rps-15, mex-1, his-72, taf-8, nhr-119, hil-3, rpb-3, spds-1, lem-2, hpo-9,
fbxa-90, rps-20, ric-19, vab-10, cpt-2, baf-1, rps-12, mep-1, lpd-2, lin-28, hsp-60, cox-4, crh-2, nsun-1, let-504, ubc-25, cJTB-like, arid-1, emb-27, nlp-31, nhr-48, tsn-1, brc-1, puf-9, cyn-8,
fld-1, hsp-6, nuo-1, ttc-4, nhl-2, lpd-7, rpn-6.1, exos-4.1, rnf-121, mcm-7, sas-4, clic-1, dhhc-14, gmps-1, sri-5, vps-4, rbm-5, scp-1, aly-2, manf-1, ego-2, hpo-18, cct-4, bir-1, nifk-1,
sec-61.G, ddx-17, clsp-1, mtcu-2, trap-4, mob-3, isy-1, dnj-11, gss-1, csn-1, pck-1, sams-3, rrf-3, trr-1, mafr-1, rpl-30, npp-19, pfd-5, syf-2, cav-2, sprr-2, fust-1, rps-9, rab-7, mekk-3,
spe-39, txt-14, nefr-1, sma-9, eif-3.C, ets-6, rpl-11.2, atad-3, ddx-15, cct-2, fkb-2, skn-1, copb-2, lpd-9, rab-18, wht-3, aco-2, cdk-5, atp-3, ccz-1, trap-3, alg-2, usp-3, eif-6, eif-2Bbeta,
rpn-12, gut-2, rsp-8, pdr-1, hst-2, let-70, rps-19, toc-1, col-8, fan-1, ubl-5, vps-60, his-1, eef-1G, clu-1, wwp-1, coa-3, ucr-2.2, mrpl-49, sav-1, sco-1, tag-65, rpl-39, nspc-17, mcd-1,
cdc-48.1, mrps-35, tin-9.2, dnc-2, imb-3, nprt-1, uba-5, cbp-1, tap-1, gbb-2, tasp-1, cel-1, pqn-70, ift-43, mes-6, rpl-23A.2, dnj-14, cct-1, gpb-2, kbp-4, eif-1.A, ant-1.1, piga-1, hmg-11, memb-1,
ced-5, syx-5, ddp-1, swp-1, rpl-7A, gbf-1, mnk-1, larp-1, pbs-1, pbs-7, exoc-8, pcaf-1, mak-2, ppm-1.H, malt-1, cct-7, arx-6, arx-2, trm-1, npp-9, cdk-7, sax-2, mrt-2, fbxb-85, hrpf-2,
ints-4, lig-4, smu-1, cgh-1, vha-1, spcs-2, rbx-2, rpt-1, nduf-2.2, lst-5, hut-1, mcm-4, eif-3.B, gtbp-1, idhg-1, rpl-10L, cdkr-3, attf-3, ceh-38, utp-20, ntl-11, tag-267, farl-11, let-721, prx-19,
rpl-35, lin-36, cids-2, mdt-18, tmem-107, snb-1, pas-7, cas-1, mrg-1, ilkp-1, pde-2, sod-1, tag-340, phb-2, figl-1, tag-280, rpn-9, lin-53, abtm-1, zen-4, rpt-4, aps-1, rbc-2, phf-14, gpr-1,
lgg-1, ubql-1, ergi-3, emb-1, snfc-5, bet-2, mix-1, chc-1, maco-1, eor-2, test-1, nfx-1, cnx-1, tag-77, tiar-1, aipl-1
